Disease: Mediastinal B-Cell Lymphoma, Unclassifiable, with Features Intermediate between Diffuse Large B-Cell Lymphoma and Classic Hodgkin Lymphoma
Species: Homo sapiens
Database: DisGeNET, all sources
UMLS: C1334657
Class: Neoplastic Process

Score below 0.1, mostly text-mined (8):
FSCN1, FCER2, IL3RA, MAOA, SCT, XPO1, CD83, CD274
